# increased cell wall galactomannan level

Organism: Schizosaccharomyces pombe
Source: PomBase single-locus phenotype annotations

A cell phenotype observed in the vegetative growth phase of the life cycle in which the amount of galactomannan measured in the cell wall is greater than normal.

Genes whose perturbation gives this phenotype (1):
- rga2 (putative Rho-type GTPase-activating protein Rga2): rga2delta (deletion, Substance quantification) PMID:18793338

Identifier: FYPO:0001977
Synonyms: increased cell wall galactomannan level during vegetative growth
Parent terms: is a increased polysaccharide level during vegetative growth
